Phenotype: excessive vocalization
Species: Mus musculus
Database: Mouse Genome Informatics, Mammalian Phenotype annotations of single-gene genotypes
Description: producing sound from the vocal organs more frequently or more loudly than expected
Identifier: MP:0013140
Parent terms: is a abnormal vocalization

Genes whose perturbation gives this phenotype (6):
- Atp1a2 (ATPase, Na+/K+ transporting, alpha 2 polypeptide): Atp1a2<tm1.1Tmklh>/Atp1a2<+> PMID:26911348
- Chd8 (chromodomain helicase DNA binding protein 8): Chd8<tm1.1Csbd>/Chd8<+> PMID:30104731
- Itpr3 (inositol 1,4,5-triphosphate receptor 3): Itpr3<tf>/Itpr3<tf> PMID:18728777
- Jakmip1 (janus kinase and microtubule interacting protein 1): Jakmip1<tm1(KOMP)Vlcg>/Jakmip1<tm1(KOMP)Vlcg> PMID:26627310
- Myt1l (myelin transcription factor 1-like): Myt1l<em1Jdd>/Myt1l<+> PMID:34614421; Myt1l<em1Mwer>/Myt1l<+> PMID:35538503
- Shank3 (SH3 and multiple ankyrin repeat domains 3): Shank3<tm3.2Cmpl>/Shank3<tm3.2Cmpl> PMID:26559786; Shank3<tm3.2Cmpl>/Shank3<+> PMID:26559786
